slc25a19
Homo sapiens, Harmonizome dataset GeneRIF Biological Term Annotations

solute carrier family 25 (mitochondrial thiamine pyrophosphate carrier), member 19. This gene encodes a mitochondrial protein that is a member of the solute carrier family. Although this protein was initially thought to be the mitochondrial deoxynucleotide carrier involved in the uptake of deoxynucleotides into the matrix of the mitochondria, further studies have demonstrated that this protein instead functions as the mitochondrial thiamine pyrophosphate carrier, which transports thiamine pyrophosphates into mitochondria. Mutations in this gene cause microcephaly, Amish type, a metabolic disease that results in severe congenital microcephaly, severe 2-ketoglutaric aciduria, and death within the first year. Multiple alternatively spliced variants, encoding the same protein, have been identified for this gene. [provided by RefSeq, Jul 2008] (NCBI Entrez Gene Database, 60386)

Set type: biological term
Association: gene-biological term associations from literature-supported statements describing functions of genes
Measurement: association by literature curation

Genes (3):
SLC25A19, SLC19A2, TPK1
